Gene set: Sclerocystic Ovaries
Species: Homo sapiens
Database: Harmonizome dataset DisGeNET Gene-Disease Associations
Link: https://www.disgenet.org/browser/0/1/0/C1136382
Set type: disease
Association: gene-disease associations curated from genetic association studies
Measurement: genetic association by data aggregation from genome-wide association and other genetic association studies

Genes (140):
- ZMYM5 (zinc finger MYM-type containing 5)
- CARMIL3 (capping protein regulator and myosin 1 linker 3)
- TAB1 (TGF-beta activated kinase 1 (MAP3K7) binding protein 1)
- HSD3B2 (hydroxy-delta-5-steroid dehydrogenase, 3 beta- and steroid delta-isomerase 2)
- FSHR (follicle stimulating hormone receptor)
- IQCC (IQ motif containing C)
- INS (insulin)
- LIFR (LIF receptor subunit alpha)
- MAPRE3 (microtubule associated protein RP/EB family member 3)
- IL34 (interleukin 34)
- DDX54 (DEAD-box helicase 54)
- TTLL9 (tubulin tyrosine ligase like 9)
- FUT7 (fucosyltransferase 7)
- KICS2 (KICSTOR subunit 2)
- DACT3 (dishevelled binding antagonist of beta catenin 3)
- ADGRD2 (adhesion G protein-coupled receptor D2)
- CCNB1 (cyclin B1)
- CMTR2 (cap methyltransferase 2)
- CDH15 (cadherin 15)
- CGB5 (chorionic gonadotropin subunit beta 5)
- LSM5 (LSM5 homolog, U6 small nuclear RNA and mRNA degradation associated)
- TBX1 (T-box transcription factor 1)
- NRG1 (neuregulin 1)
- TOP2A (DNA topoisomerase II alpha)
- ELAVL3 (ELAV like RNA binding protein 3)
- ARHGAP30 (Rho GTPase activating protein 30)
- CNTROB (centrobin, centriole duplication and spindle assembly protein)
- MAD2L1 (mitotic arrest deficient 2 like 1)
- NPB (neuropeptide B)
- GP1BB (glycoprotein Ib platelet subunit beta)
- SPTBN4 (spectrin beta, non-erythrocytic 4)
- ZSWIM9 (zinc finger SWIM-type containing 9)
- BCL2 (BCL2 apoptosis regulator)
- PTCRA (pre T cell antigen receptor alpha)
- RP2 (RP2 activator of ARL3 GTPase)
- RRM2 (ribonucleotide reductase regulatory subunit M2)
- PNPLA2 (patatin like domain 2, triacylglycerol lipase)
- DMD (dystrophin)
- BMP15 (bone morphogenetic protein 15)
- ARHGAP23 (Rho GTPase activating protein 23)
- BBOF1 (basal body orientation factor 1)
- PBK (PDZ binding kinase)
- MORN1 (MORN repeat containing 1)
- PTAFR (platelet activating factor receptor)
- MGAT5B (alpha-1,6-mannosylglycoprotein 6-beta-N-acetylglucosaminyltransferase B)
- LMNA (lamin A/C)
- FLT4 (fms related receptor tyrosine kinase 4)
- AKR1C1 (aldo-keto reductase family 1 member C1)
- S100A7A (S100 calcium binding protein A7A)
- MANEA (mannosidase endo-alpha)
- TCF15 (transcription factor 15)
- SRSF10 (serine and arginine rich splicing factor 10)
- FOXP3 (forkhead box P3)
- ZNF205 (zinc finger protein 205)
- PDE3B (phosphodiesterase 3B)
- SAP30L (SAP30 like)
- CIMAP1B (ciliary microtubule associated protein 1B)
- NMNAT3 (nicotinamide nucleotide adenylyltransferase 3)
- ATF1 (activating transcription factor 1)
- HELLS (helicase, lymphoid specific)
- TMEFF2 (transmembrane protein with EGF like and two follistatin like domains 2)
- AZGP1 (alpha-2-glycoprotein 1, zinc-binding)
- HMMR (hyaluronan mediated motility receptor)
- EMSY (EMSY transcriptional repressor, BRCA2 interacting)
- RBP4 (retinol binding protein 4)
- NOP53 (NOP53 ribosome biogenesis factor)
- UBE2H (ubiquitin conjugating enzyme E2 H)
- CDC6 (cell division cycle 6)
- BCL11A (BCL11 transcription factor A)
- SOX15 (SRY-box transcription factor 15)
- TFRC (transferrin receptor)
- GAB1 (GRB2 associated binding protein 1)
- S100P (S100 calcium binding protein P)
- PRKD2 (protein kinase D2)
- BLOC1S3 (biogenesis of lysosomal organelles complex 1 subunit 3)
- SRD5A1 (steroid 5 alpha-reductase 1)
- PWWP2B (PWWP domain containing 2B)
- ADARB1 (adenosine deaminase RNA specific B1)
- TONSL (tonsoku like, DNA repair protein)
- AKR1C3 (aldo-keto reductase family 1 member C3)
- CLDN4 (claudin 4)
- REXO1 (RNA exonuclease 1 homolog)
- DLG4 (discs large MAGUK scaffold protein 4)
- GNAS (GNAS complex locus)
- ERRFI1 (ERBB receptor feedback inhibitor 1)
- ABCB6 (ATP binding cassette subfamily B member 6 (LAN blood group))
- DCBLD2 (discoidin, CUB and LCCL domain containing 2)
- LPCAT2 (lysophosphatidylcholine acyltransferase 2)
- LHB (luteinizing hormone subunit beta)
- CAMK2D (calcium/calmodulin dependent protein kinase II delta)
- CCNE2 (cyclin E2)
- LRATD1 (LRAT domain containing 1)
- TMEM151A (transmembrane protein 151A)
- AKR1C2 (aldo-keto reductase family 1 member C2)
- LTK (leukocyte receptor tyrosine kinase)
- PTGER3 (prostaglandin E receptor 3)
- JSRP1 (junctional sarcoplasmic reticulum protein 1)
- BAX (BCL2 associated X, apoptosis regulator)
- ZNF430 (zinc finger protein 430)
- SPATA21 (spermatogenesis associated 21)
- RPL37A (ribosomal protein L37a)
- SCNN1A (sodium channel epithelial 1 subunit alpha)
- RHPN1 (rhophilin Rho GTPase binding protein 1)
- LEP (leptin)
- RUNX3 (RUNX family transcription factor 3)
- ADAMTS7 (ADAM metallopeptidase with thrombospondin type 1 motif 7)
- LARP4 (La ribonucleoprotein 4)
- ISYNA1 (inositol-3-phosphate synthase 1)
- ASPM (assembly factor for spindle microtubules)
- MTNR1B (melatonin receptor 1B)
- TNPO2 (transportin 2)
- RACGAP1 (Rac GTPase activating protein 1)
- RASL10B (RAS like family 10 member B)
- CEP55 (centrosomal protein 55)
- GDF9 (growth differentiation factor 9)
- ANLN (anillin, actin binding protein)
- CYP19A1 (cytochrome P450 family 19 subfamily A member 1)
- FGF18 (fibroblast growth factor 18)
- HSD3B1 (hydroxy-delta-5-steroid dehydrogenase, 3 beta- and steroid delta-isomerase 1)
- TTK (TTK protein kinase)
- CKS2 (CDC28 protein kinase regulatory subunit 2)
- PLEKHG5 (pleckstrin homology and RhoGEF domain containing G5)
- HACD1 (3-hydroxyacyl-CoA dehydratase 1)
- TMF1 (TATA element modulatory factor 1)
- PDLIM4 (PDZ and LIM domain 4)
- RAB2A (RAB2A, member RAS oncogene family)
- TNRC6B (trinucleotide repeat containing adaptor 6B)
- TMEM151B (transmembrane protein 151B)
- HOOK3 (hook microtubule tethering protein 3)
- LIF (LIF interleukin 6 family cytokine)
- TRPV6 (transient receptor potential cation channel subfamily V member 6)
- FBXO44 (F-box protein 44)
- SCT (secretin)
- MYBL1 (MYB proto-oncogene like 1)
- THAP3 (THAP domain containing 3)
- TEAD2 (TEA domain transcription factor 2)
- KRT3 (keratin 3)
- STAR (steroidogenic acute regulatory protein)
- MAPK8IP3 (mitogen-activated protein kinase 8 interacting protein 3)
- SFTPC (surfactant protein C)
